Organism: Macaca mulatta
Source: Gene Ontology annotations
Aspect: biological process
Evidence codes: IBA biological aspect of ancestor; IEA electronic annotation

Genes annotated directly (2):
- CH25H: involved in, IBA
- FDFT1 (farnesyl-diphosphate farnesyltransferase 1): involved in, IEA; IBA

Genes annotated directly: involved in, IBA; IEA (12):
INSIG2 LBR SC5D PMVK TM7SF2 INSIG1 DHCR7 MVK LOC720399 LSS DHCR24 MSMO1

Genes annotated directly: involved in, IEA (9):
- ARV1 (ARV1 homolog, fatty acid homeostasis modulator)
- G6PD (glucose-6-phosphate dehydrogenase)
- HMGCR (3-hydroxy-3-methylglutaryl-CoA reductase)
- HMGCS1 (3-hydroxy-3-methylglutaryl-CoA synthase 1)
- IDI1 (isopentenyl-diphosphate delta isomerase 1)
- LOC699486 (liver carboxylesterase 1)
- MVD (mevalonate diphosphate decarboxylase)
- NSDHL (NAD(P) dependent 3-beta-hydroxysteroid dehydrogenase NSDHL)
- SQLE (squalene epoxidase)

GO term: cholesterol biosynthetic process
The chemical reactions and pathways resulting in the formation of cholesterol, cholest-5-en-3 beta-ol, the principal sterol of vertebrates and the precursor of many steroids, including bile acids and steroid hormones.
Identifier: GO:0006695
Synonyms: cholesterol anabolism; cholesterol biosynthesis; cholesterol formation; cholesterol synthesis
Parent terms: is a cholesterol metabolic process; is a sterol biosynthetic process; is a secondary alcohol biosynthetic process
